Organism: Mus musculus
Source: UniBind robust binding sites (part 7 of 8)
Method: ChIP-seq peaks with a well-placed motif match, within 1000 bases of a transcription start site; from most of the collection's experiments

Genes with a site, most supported first, continued:
Lct, Gm29598, Gm25384, ENSMUSG00000100257, AA986860, Gm28857, Il19, Ikbke, Gm37954, Gm29488, Avpr1b, Pm20d1, Cdk18, Gm29629, Blacat1, Mir135b, Nfasc, Gm28441, Prelp, Gm1627, Mybph, Adora1, ENSMUSG00000101955, Gm26783, ENSMUSG00000097988,
Gpr37l1, Elf3, Tnni1, Lad1, Pkp1, Cacna1s, Gm26568, Gm37552, Gm17781, Rnu7-ps3, Ptprc, Lhx9, Gm37470, Crb1, Cfhr3, Kcnt2, Gm7266, Rgs18, Gm29514, Brinp3, Gm29022, Ptgs2os2, Gm37671, Gm47996, Swt1,
Trmt1l, Mir7682, Apobec4, Nmnat2, Npl, Rgs8, Rgs16, Gm28286, Gm25336, Cacna1e, Gm29441, Gm29282, ENSMUSG00000102372, Gm37648, Angptl1, Gm37115, ENSMUSG00000089536, Mir1843b, Tnr, Gm37052, Gm22357, ENSMUSG00000102817, Gm37638, Myocos, Ntmt2,
Kifap3, F5, Gm16548, ENSMUSG00000103383, Dpt, Gm20743, 4930568G15Rik, ENSMUSG00000105249, Mael, Aldh9a1, Pbx1, Rgs4, Gm15852, Gm37502, Spata46, Olfml2b, Fcgr3, Cfap126, Pcp4l1, ENSMUSG00000103983, Klhdc9, Nectin4, Tstd1, Cd244a, Cd84,
Slamf6, Gm36937, Cfap45, Vsig8, Slamf8, Or10j5, Fcer1a, Ackr1, Aim2, Ifi206, Or6h1-ps1, Spta1, Exo1, Pld5, Gm38101, ENSMUSG00000103367, Gm37280, ENSMUSG00000101746, Kif26b, Gm24405, Itpkb, ENSMUSG00000055676, Gm37984, ENSMUSG00000103979, Lefty2,
Lefty1, ENSMUSG00000103178, ENSMUSG00000081214, ENSMUSG00000103722, Gm37018, Capn8, Gm37516, Taf1a, Gm23349, Mtarc1, Mir1981, Gm38251, Mark1, Bpnt1, 9630028B13Rik, Gm9722, 1700023G09Rik, D1Pas1, Gm37912, Esrrg, Gm55759, ENSMUSG00000097925, Gm38245, Gm28172, Gm37095,
ENSMUSG00000103964, Gm37074, ENSMUSG00000095504, Mir3473c, Kcnh1, Lamb3, Gm38036, Cd34, ENSMUSG00000080655, Oprm1, ENSMUSG00000087350, Gm48614, ENSMUSG00000101621, 4930598N05Rik, Grm1, ENSMUSG00000112494, B230364G03Rik, Gm47710, Gm40604, C330004P14Rik, Gm47760, Hebp2, Gm48546, Il20ra, Slc35d3,
ENSMUSG00000111447, Pde7b, Gm26577, ENSMUSG00000037535, ENSMUSG00000044268, Raet1e, H60b, Gm26581, ENSMUSG00000112397, Tcf21, Slc18b1, Gm53002, Gm40614, Moxd1, Gm15271, Akap7, ENSMUSG00000089048, Samd3, Lama2, Gm30228, Themis, Gm48159, Rspo3, Tpd52l1, Gm47687,
Clvs2, Gm15939, Rsph4a, Calhm6, Gm26564, Marcks, ENSMUSG00000097742, Gm31378, Gm48839, Gm8055, Gm47598, Mettl24, Gm47099, ENSMUSG00000085666, Gm15198, ENSMUSG00000111293, Gm48671, Gm47856, Gm47927, ENSMUSG00000111377, Gm35028, Gm48066, ENSMUSG00000077082, Popdc3, Gm15934,
Popdc1, ENSMUSG00000110843, Grik2, Gm48123, ENSMUSG00000112212, Fam162b, Rfx6, Ros1, Zfa-ps, Msl3l2, Gja1, Micu1, ENSMUSG00000112592, Unc5b, Gm48077, Pald1, ENSMUSG00000112710, Npffr1, Aifm2, Mir5108, Neurog3, Tacr2, Mir7215, Gm16143, Atoh7,
Dnajc12, Lrrtm3, ENSMUSG00000112267, Gm47531, ENSMUSG00000074999, 4930563J15Rik, 4930545H06Rik, Tmem26, Gm33035, ENSMUSG00000052426, 1700113B09Rik, C730027H18Rik, Gm5779, Upb1, Gm48158, Gstt1, Mmp11, Gm867, Vpreb3, Gm5134, Mir6409, Slc5a4a, 1700094J05Rik, ENSMUSG00000085468, Col6a2,
Col18a1, Tspear, Krtap12-1, Krtap10-23, Krtap10-27, Krtap10-24, Lrrc3, Dnmt3l, ENSMUSG00000084496, ENSMUSG00000112623, ENSMUSG00000099247, Gm37514, Tektl1, Slc1a6, 2610008E11Rik, Spmap2, Gzmm, Misp, Plppr3, Grin3b, ENSMUSG00000084658, Uqcr11, Abhd17a, Gm29093, Gm49322,
Mir6912, Gm17151, Amh, Jsrp1, Diras1, Gm16099, Mir5615-2, Mir5615-1, Smim44, Gm16105, Gm47697, Ankrd24, Gm10778, Zfp873, Gm47560, Gm38560, Gm40723, 4930463O16Rik, Gm15990, Timp3, ENSMUSG00000056366, Gm16271, Sycp3, ENSMUSG00000112428, Gm48144,
Utp20, Slc5a8, Ano4, Actr6, Gm47591, Rmst, ENSMUSG00000110794, Mir1931, Gm48126, Gm47599, Mir3058, ENSMUSG00000112439, Gm47669, Gm33543, ENSMUSG00000112316, Dcn, LOC118567817, Gm48085, Gm4781, Gm47032, Alx1, Gm17028, Gm48207, Tmtc2, Gm15663,
Acss3, Lin7a, Myf6, ENSMUSG00000093762, Gm36283, Gm23698, ENSMUSG00000088553, Gm30262, Krr1, Caps2, Kcnc2, Ptprr, Ptprb, Gm48403, Gm48903, ENSMUSG00000112796, Gm32141, ENSMUSG00000112081, ENSMUSG00000112470, Ifng, Gm49751, Gm47009, 9230105E05Rik, Avpr1a, Gm47582,
Gm36208, ENSMUSG00000112283, ENSMUSG00000112208, Gm47972, Agap2, Slc26a10, Kif5a, Gm47200, Gli1, Inhbe, Stac3, Ackr5, Rdh7, Rbms2, Gm52965, Mip, Slc39a5, Mir6917, Itga7, Tmt1b, Or9r3, Neurod4, Gm18755, Sfi1, ENSMUSG00000082658,
Gm11944, ENSMUSG00000088519, ENSMUSG00000084310, ENSMUSG00000084170, Gm11956, Gm11959, Hormad2, Cabp7, Emid1, Gm25142, Gm11962, Myl7, Gm22123, Ramp3, ENSMUSG00000083075, Gm11992, Sun3, Upp1, ENSMUSG00000084045, ENSMUSG00000073145, 1700042O10Rik, Grb10, Gm12006, Vstm2a, Fbxo48,
Eldr, Gm12036, Otx1, Gm12052, Gm12053, ENSMUSG00000055010, Gm12064, ENSMUSG00000081658, Efemp1, Cfap36, Fem1al, ENSMUSG00000082078, ENSMUSG00000083990, Gpr75, Bod1, Gm38061, Gm12107, Cpeb4, 4930524B15Rik, Mpg, Nprl3, Tlx3, Gm12116, Slit3, ENSMUSG00000082309,
Fbll1, Gabrb2, Gm12147, Gm12153, Il12b, Sft2d1rt, Mir8100, Gm16034, Havcr2, Timd7-ps, Gm16170, Irgm1, Psme2b, 9930111J21Rik2, Flt4, ENSMUSG00000081934, Gm12194, Gm12195, Mir6919, Gm12206, 9530068E07Rik, Gm12209, Gm11188, Shroom1, Gm74490,
Gm12212, Slc22a5, Slc22a4, Pdlim4, ENSMUSG00000086039, Lyrm7os, Gpx3, Slc36a3os, Slc36a1os, Glra1, Nmur2, Hand1, Gm12246, Or2t43, Lypd8l, Or2t45, Cfap144, Or5af2, Btnl10, H3f4, Gjc2, Zfp867, Zkscan17, 4933439C10Rik, Nlrp3,
Gm12714, Rasd1, Fbxw10, Gm12285, ENSMUSG00000085113, Gm12289, ENSMUSG00000086490, Arhgap44, Myocd, ENSMUSG00000085926, Tmem220, Myh3, Myh1, ENSMUSG00000085479, Rcvrn, Gm12303, Mfsd6l, Arhgef15, Rangrf, Snord118, Hes7, Aloxe3, Gucy2e, Kcnab3os, Gm22442,
Tmem88, Efnb3, Wrap53, Sat2, Tnfsfm13, Tnfsf12, Polr2a, Fgf11, Tmem102, Tnk1, Tmem95, Slc16a11, Alox12, Alox12e, Alox15, Vmo1, Gltpd2, 4930544D05Rik, Gp1ba, Smim48, Nlrp1c-ps, ENSMUSG00000085230, ENSMUSG00000085528, Pitpnm3, Slc13a5,
ENSMUSG00000086951, Xaf1, Spns3, P2rx5, Rap1gap2, Ccdc92b, ENSMUSG00000093164, 1700016P03Rik, Dph1, Serpinf1, Gm12336, Prpf8, ENSMUSG00000087059, Bhlha9, Blmh, Slc6a4, Cryba1, Gm17235, Lgals9, Rab11fip4, ENSMUSG00000086474, Adap2os, Gm11417, Asic2, Ccl7,
Gm38577, Tmem132e, Unc45b, Slfn9, ENSMUSG00000111713, ENSMUSG00000083161, Slfnlnc, ENSMUSG00000064856, AA465934, Ccl9, Ccl6, Ccl4, ENSMUSG00000083664, Lhx1, Lhx1os, Ca4, Bcas3os2, Mir21a, Gm22387, Septin4, Hsf5, Rnf43, Or4d1, Gm23507, Scpep1os,
Gm11496, Gm22534, Pctp, Ca10, Spata20, Epn3, Mycbpap, Chad, Acsf2, Col1a1, Sgca, Dlx3, ENSMUSG00000085992, ENSMUSG00000084856, Phb1, B4galnt2, Gm37179, Gip, Ttll6, Gm11535, ENSMUSG00000078706, Hoxb9, Hoxb6, Hoxb5, Hoxb4,
ENSMUSG00000075589, Hoxb2, Hoxb3os, Hoxb1, Copz2, Mir152, ENSMUSG00000087117, Mrpl10, Lrrc46, Gm11573, Tbx21, Tbkbp1, ENSMUSG00000047988, Mir6927, Gm11614, Fbxo47, Gm11630, Erbb2, Top2a, Krt222, Krtap1-5, Krtap2-22, Krtap4-24, Gm14182, Gm52961,
Gm52962, Gm14186, Gm14193, Gm14180, Gm52963, Gm11553, Krtap17-1, Krt31, Krt19, ENSMUSG00000086163, Fkbp10, Gm53036, Zfp385c, Hcrt, Cavin1, Cntnap1, Ccr10, Wnk4, Coa3, Cntd1, Arl4d, ENSMUSG00000085594, Sost, Ppy, Slc4a1,
Bloodlinc, Itga2b, Gm11636, Meioc, Map3k14, ENSMUSG00000078635, Lyzl6, Wnt9b, Wnt3, Crhr1, Gm11659, Gm11639, Gm11622, LOC115487808, Kcnh6, Strada, Psmd12, C330019F10Rik, Gm11649, Cacng1, Cacng5, Mir7223, Gm11670, Gm15642, Abca9,
Gm11674, Sox9, ENSMUSG00000087259, Cd300lb, Rab37, Cd300lf, Otop3, Recql5, Sap30bp, ENSMUSG00000064588, Gm11742, Aanat, ENSMUSG00000078586, Mgat5b, Gm11724, Afmid, Tk1, Gm11737, Cep295nl, Gm11752, Card14, Rptor, ENSMUSG00000043993, ENSMUSG00000085501, Cd7,
Tex19.1, Rab40b, Mir7236, Gm26520, 2900045O20Rik, Gm17541, Mfsd2b, Gm23167, ENSMUSG00000112404, Apob, Gdf7, Gm48075, ENSMUSG00000042976, Gm47391, Matn3, 1700022H16Rik, Osr1, Kcns3, Vsnl1, 4930511A02Rik, 4921511I17Rik, Gm35208, Gm48558, Gm48607, Greb1,
Gm48227, Gm48290, Gm9229, Zfp996, Gm48525, ENSMUSG00000113570, ENSMUSG00000093908, Gm48667, Gm49697, Gm49929, 1700030C10Rik, Gm19196, Gm47385, Gm47437, Gm47713, Gm47733, Gm47860, Dcdc2c, Myt1l, Gm20208, Alkal2, Fam110c, Gm6993, Lamb1, Gm25913,
Gm24922, ENSMUSG00000092931, Gm16267, Efcab10, Atxn7l1os2, Twist1, Gm25438, ENSMUSG00000114135, Meox2, Dgkb, ENSMUSG00000113420, ENSMUSG00000112795, Gm48182, Gm48518, Gm34304, Foxg1, Gm43517, Gm40418, Prkd1, Coch, Dtd2, 1700104L18Rik, Gm47552, Gm20403, Mbip,
Sfta3, Nkx2-1, Pax9, Slc25a21, Ttc6, Sstr1, Gm24377, Lrfn5, Gm47490, Gm31447, Pygl, F730035M05Rik, Tomm20l, ENSMUSG00000114028, Lrrc9, Gm48143, 4930447C04Rik, Six6, Gm26709, Six1, Cdc50b, 2210039B01Rik, ENSMUSG00000087700, Syt16, Kcnh5,
Esr2, ENSMUSG00000112784, Ppp1r36, Gm47218, Gm48196, Arg2, Rdh11, Galnt16, ENSMUSG00000097801, ENSMUSG00000044062, Plekhd1, 1700052I22Rik, Gm3693, Gm49654, ENSMUSG00000113881, Acot1, Acot4, ENSMUSG00000113475, Acot3, Gm40474, Acot5, Gm47447, Fam161b, Coq6, Vsx2,
Abcd4, Vrtn, Isca2, Npc2, Gm46369, Gm32296, Ift43, Gm48101, Zdhhc22, Tmem63c, Gm15745, Ngb, Ism2, Gm18615, ENSMUSG00000113089, Gm46998, Gm18631, Gm6190, Gm8378, 4930559C10Rik, Gpr65, Gm40893, Ttc8, 3300002A11Rik, Gm47139,
Gm47132, Gm47207, ENSMUSG00000113268, Gm25801, Slc24a4, Gm28373, Gm21971, Ubr7, Gon7, Gm28051, Gm47167, Cox8c, Fam181a, Gm29508, Serpina3g, Serpina3i, Gm24334, Clmn, Gm47648, Tunar, Ak7, 1700121N20Rik, ENSMUSG00000097847, Mir345, Dlk1,
Gm27528, Mir673, ENSMUSG00000089517, ENSMUSG00000112940, Gm34785, Dio3, Mir1247, Dio3os, Lbhd2, ENSMUSG00000097081, Gm40578, 5033406O09Rik, Rd3l, Aspg, Gm38123, Tmem179, ENSMUSG00000097476, ENSMUSG00000092737, Ighd1-1, Ighv8-1, ENSMUSG00000102301, ENSMUSG00000076688, ENSMUSG00000102928, Ighv1-47, Ighv8-7,
ENSMUSG00000102313, ENSMUSG00000102332, Gm37511, ENSMUSG00000106325, ENSMUSG00000076731, Ighv1-77, Ighv1-78, ENSMUSG00000105123, ENSMUSG00000093765, Ptprn2, ENSMUSG00000099907, Mir153, ENSMUSG00000113575, D230030E09Rik, Macc1, ENSMUSG00000088475, Calm4, Calm5, Adarb2, ENSMUSG00000088442, Gm48825, Gm48889, Gm48871, Gm47802, Mtr,
Actn2, Heatr1, ENSMUSG00000113493, Gm47882, Gm7046, Gm30893, Psma2, Mrpl32, ENSMUSG00000114057, Vps41, Trgv4, Trgv2, ENSMUSG00000113313, Or2ad1, Zscan12, Pgbd1, ENSMUSG00000085788, Nkapl, H3c10, Zfp184, Gm11280, Pom121l2, Gm11284, C230035I16Rik, ENSMUSG00000113440,
H3c4, Slc17a3, H2bc1, H2ac1, ENSMUSG00000105874, Scgn, Nrsn1, Gm11352, 1700092E19Rik, Gm11360, ENSMUSG00000113216, ENSMUSG00000092093, 2610307P16Rik, Gm11364, Agtr1a, Hus1b, A530084C06Rik, Foxf2, 1700018A04Rik, ENSMUSG00000098266, Foxc1, ENSMUSG00000113935, ENSMUSG00000098788, Serpinb6b, Gm47662,
1110046J04Rik, Bphl, 4930447K03Rik, Gm6129, Gm40909, Eci2, Gm48626, 1700011B04Rik, Gm48703, Gm22126, Rpp40, Gm48746, Gm48763, ENSMUSG00000114851, Nrn1, Gm47731, Gm47751, Gm40915, Snrnp48, Gm47348, ENSMUSG00000114491, Tfap2a, Gm26688, Gm47067, Gcnt2,
ENSMUSG00000114662, Mak, Sycp2l, Gm37698, Gm10790, ENSMUSG00000112983, Gm20751, Gm33489, Gm47781, A330076C08Rik, Gm27007, Gm58342, ENSMUSG00000078915, Gm47460, Stmnd1, Cap2, ENSMUSG00000114752, Gm48325, Rnf144b, Id4, A330033J07Rik, Barx1, Rpl17-ps6, Tes3-ps, Iars1,
Gm25394, Gm47977, Gm48052, Fbxw17, ENSMUSG00000091383, ENSMUSG00000106200, S1pr3, Gm32834, Gm26651, Diras2, Msx2, ENSMUSG00000089341, Sncb, Eif4e1b, Gm16249, 5330429C05Rik, Fgfr4, Gm47816, Prelid1, F12, Mir6945, Ddx41, ENSMUSG00000114633, Gm47071, Pitx1,
Gm28760, ENSMUSG00000114229, Tifab, Gm10782, Slc25a48, Fbxl21, Tgfbi, Smim32, Mir6369, Qng1, Slc28a3, Gm34672, ENSMUSG00000114490, Gm48396, Gm48500, ENSMUSG00000114452, Ctla2a, Gm49391, ENSMUSG00000076246, Zfp935, ENSMUSG00000113637, Gm48795, Gm47583, Gm47585, Mir3074-1,
Mir24-1, 1700024I08Rik, Gm47004, Slc71a2, Zfp998, Zfp640, Zfp455, Gm17039, Gm28044, Zfp953, Zfp874b, Zfp493, Cfap90, ENSMUSG00000113121, Gm48593, Adcy2, ENSMUSG00000113573, Gm26018, Adamts16, Gm36529, ENSMUSG00000114038, Irx1, Gm47902, Irx4, Slc6a3,
Slc6a19, Slc6a19os, Nkd2, ENSMUSG00000095943, Slc9a3, Ahrr, Zfp825, Gm49763, Gm46430, ENSMUSG00000074800, Mir682, Slf1, 2210408I21Rik, 3110006O06Rik, Adgrv1, Gm8447, Gm37641, ENSMUSG00000089972, Vcan, Gm37054, Acot12, 4833422C13Rik, Rasgrf2, Cmya5, Gm47088,
Dmgdh, Bhmt2, Gm15620, Gm47216, Gm32351, Otp, Gm48730, Sv2c, ENSMUSG00000100475, Poc5, 5330416C01Rik, Gm29501, ENSMUSG00000093116, Tmem171, Gm47158, Naip2, ENSMUSG00000064455, Gm16416, Cwc27, Srek1ip1, Htr1a, ENSMUSG00000114534, Gm15322, ENSMUSG00000114656, Ddx4,
Gpx8, Hspb3, Gm34586, Itga2, Itga1, Gm49395, Hcn1, Fgf10, ENSMUSG00000086709, Tcstv7b, Gm2897, Gm3248, ENSMUSG00000094634, Gm3667, Gm3739, Acox2, Fam107a, ENSMUSG00000114532, Cfap20dc, 4930455B14Rik, Fhitos, ENSMUSG00000089785, Cep15, Gm49355, Fezf2,
Gm5087, Synpr, Gm48860, Lrrc3b, B230110C06Rik, ENSMUSG00000114390, Gm48163, ENSMUSG00000083606, Gm48395, Kcnk16, Nudt13, Ecd, Fam149b, Mss51, Sec24c, Plau, Dusp13b, ENSMUSG00000114352, Gm37590, Lrmda, Gm47601, Rps24, Gm47907, Pde12, ENSMUSG00000096052,
Hesx1, Gm35217, Lrtm1, Il17rb, ENSMUSG00000114553, Itih4, ENSMUSG00000077797, ENSMUSG00000115311, Gm49270, ENSMUSG00000088487, Galnt15, ENSMUSG00000115813, Gm48914, 1700024G13Rik, ENSMUSG00000097794, Slc18a3, Drgx, Vstm4, Gm49029, Gdf10, Gprin2, Syt15, Gm49032, Gm19016, Nrg3,
Sftpd, ENSMUSG00000090389, ENSMUSG00000114544, Gm17155, Gm49081, Gm49364, ENSMUSG00000115209, ENSMUSG00000115275, Bmp4, 4933425B07Rik, Gm49319, Lgals3, ENSMUSG00000115571, Gm6498, ENSMUSG00000087756, Otx2os1, Otx2, Gm49154, Rpl19-ps3, Armh4, Tlr11, Ccnb1ip1, Gm49342, Pnp, Ang,
ENSMUSG00000114985, Rnase1, Vmn2r-ps111, ENSMUSG00000115827, Mettl17, Slc39a2, Ndrg2, Gm49258, Or4e5, ENSMUSG00000106481, Trav11n, Trav14-1, Trav4-3, Trav19, Trav21-dv12, Trdv2-1, Trdv2-2, Gm43647, Trdv5, Traj59, Traj58, Traj48, Traj46, Traj45, Traj47,
Traj38, Traj36, Traj16, Traj1, ENSMUSG00000115270, Rem2, Cebpe, Rnf212b, Dhrs4, Nrl, Fitm1, Gm15932, Emc9, Mdp1, Adcy4, Mcpt-ps1, Mcpt8, Atp12a, Rnf17, Gm8983, ENSMUSG00000089840, Gjb6, Gm17109, Cab39l, Setdb2,
Cdadc1, ENSMUSG00000021983, 4930563I02Rik, Arl11, 1700109G14Rik, Gata4, ENSMUSG00000090374, Tdh, Prss52, 4930471C04Rik, Msra, Mir124a-1hg, Mir124a-1, Mir3078, Gm48299, Gm41177, Gm48433, Pbk, Scara3, Ephx2, Pnma2, ENSMUSG00000114697, Ebf2, ENSMUSG00000093744, Gm20667,
Nefl, Nkx3-1, Mir6950, Tnfrsf10b, Gm49417, ENSMUSG00000106195, Phyhip, Fgf17, Mlnr-ps, Gm49165, Gm49164, Rubcnl, Lrrc63, 4930431P22Rik, ENSMUSG00000089365, ENSMUSG00000092774, Gm26251, Mir759, Gm9748, Pcdh8, Gm49542, Gm49061, Gm32815, Klhl1, Gm49218,
Gm49237, Prr30, Commd6, ENSMUSG00000095037, 4930432J09Rik, Gm22021, Gm6145, Trim52, Gm48971, Slitrk1, Slitrk5, ENSMUSG00000115774, Gm49033, Gm22379, ENSMUSG00000077661, Gm49179, Hs6st3, ENSMUSG00000115146, Slc15a1, Gpr18, ENSMUSG00000075465, ENSMUSG00000115652, Gm54621, Itgbl1, Btf3-ps4,
ENSMUSG00000115490, Card6, Dab2, Osmr, Egflam, Gdnf, Nup155, Slc1a3, Agxt2, Rai14, 4930556M19Rik, C1qtnf3, Gm24844, Gm49240, Cdh6, Cdh9, Cdh10, ENSMUSG00000084873, Gm49161, ENSMUSG00000115840, ENSMUSG00000115204, Gm19883, Gm49233, Sdc2, ENSMUSG00000115040,
Gm48965, ENSMUSG00000105494, Gm49397, Gm15940, Gm35019, Gm35248, ENSMUSG00000115009, 2310043O21Rik, Dpys, Gm49439, ENSMUSG00000097805, Rspo2, Tmem74, Pkhd1l1, Aard, Mal2, Gm26684, Gm49210, Gm2582, Zhx2, Gm2682, Gm25628, ENSMUSG00000115646, Fam135b, Col22a1,
Mroh5, Lynx1, Ly6k, Ly6h, Gm9568, Mroh6, ENSMUSG00000115332, ENSMUSG00000088128, Mir1942, Mir3079, Smpd5, Mir6954, Scx, Gm49413, Gm17271, Gm26329, Gm10865, ENSMUSG00000116287, Polr2f, 1700088E04Rik, Sox10, ENSMUSG00000106626, Dmc1, Pdgfb, Snord83b,
Rpl3, ENSMUSG00000105167, ENSMUSG00000115962, Cacna1i, Gm31462, Gm49406, Wbp2nl, n-R5s41, Cyp2d22, ENSMUSG00000075511, Mpped1, ENSMUSG00000116041, Gm49513, Shisal1, Ribc2, Smc1b, Gm49472, ENSMUSG00000093394, Hdac10, Adm2, Cimap1b, Klhdc7b, Syce3, Cpt1b, Mapk8ip2,
C230037L18Rik, Arsa, ENSMUSG00000118456, ENSMUSG00000086602, Syt10, Adamts20, ENSMUSG00000095169, Gm49169, ENSMUSG00000043329, Gm17546, Slc38a4, ENSMUSG00000087397, Col2a1, H1f7, Zfp641, Snora2b, Ddx23, Rnd1, Wnt1, Dhh, Gm49449, C1ql4, Dnajc22, Mcrs1, Faim2,
Aqp5, Cox14, Gm49495, Gm21917, Tmprss12, Cela1, Krt7, Gm671, Krt87, Krt81, Krt78, Krt8, Gm36026, Krt18, Igfbp6, Soat2, Gm9918, Hoxc13, Hoxc12, ENSMUSG00000099099, Hoxc9, Hoxc8, Hoxc5, Mir615, Gm10830,
ENSMUSG00000101356, D930007P13Rik, Mir148b, Gpr84, Nckap1l, Gm49509, ENSMUSG00000115961, Zfp174, Dnase1, Srl, Gm15885, Gm16861, Septin12, ENSMUSG00000087168, Gm41414, ENSMUSG00000008658, Tmem114, Gm23706, Grin2a, Atf7ip2, Gm49455, Gm1600, Prm2, Gm21859, Gm49960,
ENSMUSG00000115911, ENSMUSG00000080790, ENSMUSG00000085732, ENSMUSG00000115936, Gm33155, ENSMUSG00000109857, Pla2g10, Pla2g10os, Gm49432, Rrn3, Myh11, Gm6438, Gm49683, Scarf2, Fam246a, Tbx1, Gp1bb, Rps2-ps7, Iglv1, Iglj4, ENSMUSG00000116808, Vwa5b2, Gm49748, Ece2, Rps10-ps2,
Ehhadh, Liph, Snord2, Gm49514, Masp1, Gm45338, Gm31814, AU015336, Cldn1, Plaat1, Atp13a4, Gm1968, ENSMUSG00000097621, Lrrc15, Gp5, Gm49679, Lsg1, Fam43a, ENSMUSG00000095791, Gm49756, ENSMUSG00000116581, ENSMUSG00000116617, Apod, AV205837, Gm24879,
ENSMUSG00000103847, ENSMUSG00000083903, Muc20, Smbd1, Mir1947, Adcy5, Casr, Ildr1, ENSMUSG00000116797, Fbxo40, Fstl1, Cfap91, Gm36939, Gm9968, Gramd1c, Cd200r4, ENSMUSG00000116911, Cd200r3, BC016579, Gm49771, 4930404A05Rik, ENSMUSG00000116919, Rpl24, Gm28037, Tmem45a,
Gm15839, Col8a1, Ftdc2, 1700022E09Rik, ENSMUSG00000096535, Epha6, ENSMUSG00000089685, Htr1f, Gm49635, ENSMUSG00000107073, Gm18550, 4930500H12Rik, Rbm11, 4930578N18Rik, Gm49604, ENSMUSG00000116923, Gabpa, Atp5pf, Gm49226, Cyyr1, Gm2541, Adamts5, Map3k7cl, ENSMUSG00000116885, Krtap13-22,
Krtap13-23, Krtap19-9b, Krtap22-2, Gm49689, Gm49696, Gm49708, Gm49709, Mrap, Gm49727, Olig2, ENSMUSG00000116782, ENSMUSG00000051297, Clic6, Gm49618, ENSMUSG00000116947, Gm49620, Sim2, ENSMUSG00000076304, Gm48979, Ripply3, ENSMUSG00000116822, Kcnj6, Sh3bgr, Gm49907, ENSMUSG00000088269,
Fam3b, Gm49797, Tiam2, ENSMUSG00000094843, Gm29719, Gm6553, T, ENSMUSG00000117290, Slc22a3, Airn, Mrgprh, Gm34567, Gm7177, Gm6686, Gm5165, ENSMUSG00000043801, Gm7531, Vmn1r226, Zfp760, Zfp995, Zfp947, Zfp994, ENSMUSG00000098164, 6330415G19Rik, Mmp25,
Cldn6, Cldn9, Flywch2, Gm50066, Mir5134, Mir6965, Npw, Msrb1, Igfals, Sstr5, Gm50026, Lmf1, Gng13, Chtf18, Rpusd1, Mslnl, Msln, Rhbdl1, Gm20683, Wfikkn1, Prr35, D630044L22Rik, Rgs11, Hba-ps4, ENSMUSG00000094969,
Nkx2-5, Kifc5b, Syngap1, Gm50254, Itpr3os, Gm50316, Ip6k3, Gm50328, Mir7214, Gm49793, Grm4, Gm49773, ENSMUSG00000086485, Gm49801, Scube3, Gm49861, Mir6969, Lhfpl5, Slc26a8, Mapk13, ENSMUSG00000117301, 1700030A11Rik, ENSMUSG00000067575, Cpne5, ENSMUSG00000117592,
Ccdc167, ENSMUSG00000117434, Gm50244, ENSMUSG00000118119, Gm50242, Gm50249, Gm50218, ENSMUSG00000118157, Ndufv3, Gm50108, Cbs, Notch3, Gm50127, Akap8l, A530088E08Rik, Cyp4f39, Gm50046, Gm50050, Gm50051, Cyp4f14, Pfdn6, Wdr46, Col11a2, ENSMUSG00000092383, Psmb8,
H2-Ea, ENSMUSG00000083522, Notch4, Gpsm3, Tnxb, Tnxa, Skiv2l-ps1, Dxo, Whr1, Mir6972, Gm20481, Hspa1l, Hspa1a, Ly6g6c, Ly6g6e, Ly6g5b, Lst1, Mir8094, H2-Q1, H2-Q4, ENSMUSG00000079505, H2-Q5, H2-Q10, Pou5f1, Cdsn,
Gm20483, Vars2, Gtf2h4, ENSMUSG00000092219, ENSMUSG00000087443, ENSMUSG00000092284, H2-T27, ENSMUSG00000092224, ENSMUSG00000073405, BC023719, 2410017I17Rik, H2-T7, ENSMUSG00000092240, Gm20447, Gm20391, Gm20546, Gm4252, Trim10, Trim40, 2410137M14Rik, Gm49834, Esp8, 9130008F23Rik, Ptchd4, Pla2g7,
Tdrd6, Enpp5, ENSMUSG00000117217, Gm25008, Gnmt, Bicral, Trerf1, AI661453, Cimip3, Tomm6os, Mdfi, Gm15556, Gm49896, Lrfn2, Mocs1, Gm20540, Gm9191, ENSMUSG00000044645, Gm31143, Slc5a7, St6gal2, Fsd1, Plin4, Plin5, Mir7b,
A230051N06Rik, Tincr, Catsperd, Acsbg2, Gm49887, Pspn, Tnfsf9, Gm11110, Cntnap5c, 4930405O22Rik, Gm49862, ENSMUSG00000117229, Gm36201, Lrrc30, L3mbtl4, Tmem200c, Gm38593, 2410021H03Rik, Akain1, ENSMUSG00000096988, Gm20703, Gm49902, Gm49905, Myom1, Gm4566,
Gm18738, Gm49923, ENSMUSG00000081492, Gm25406, Gm49877, ENSMUSG00000090168, Srd5a2, Nlrc4, Gm49984, Gm23125, Galm, Gemin6, Gm19689, Kcng3, Six3os1, ENSMUSG00000098828, ENSMUSG00000099317, ENSMUSG00000098323, ENSMUSG00000099332, Six3, Gm28528, Six2, Prkce, ENSMUSG00000087710, Atp6v1e2,
Gm15978, 0610012D04Rik, Stpg4, Gm50039, Gm26612, 1700116H05Rik, Gm22542, Lhcgr, ENSMUSG00000073367, ENSMUSG00000071033, ENSMUSG00000105477, Gm49991, Gm49995, Gm23102, Gm50065, ENSMUSG00000092097, Gm7523, Gjd4, Greb1l, Mib1, Mir1b, Gata6os, Gm50035, A830021F12Rik, Gm15328,
4921533I20Rik, 4930545E07Rik, Gm50083, Dsc2, Dsg2, Celf4, Syt4, Polr2d, Gm26533, Gpr17, Gm6052, Wnt8a, ENSMUSG00000118380, Lrrtm2, ENSMUSG00000062742, Dnajc18, C330008A17Rik, E230025N22Rik, Zmat2, Pcdhac1, Gm10544, 3222401L13Rik, Pcdhgb6, Pcdhgb7, ENSMUSG00000103081,
Gm26672, ENSMUSG00000089983, ENSMUSG00000088384, Gm50344, Gm5820, Gm31019, Sh3rf2, Plac8l1, Pou4f3, Stk32a, Spink14, Gm4839, ENSMUSG00000046487, ENSMUSG00000088804, Lvrn, Gm5095, Prr16, Lox, Gm41724, Sncaip, Ppic, Prdm6, Gm50366, Slc27a6, Adamts19,
Slc6a7, Cdx1, Afap1l1, Gm37774, Sh3tc2, 2700046A07Rik, Apcdd1, Gm50128, Prdx1-ps, Rax, Mc4r, Cidea, Mc5r, ENSMUSG00000117889, Ccdc68, Dcc, ENSMUSG00000076229, ENSMUSG00000117754, Gm26202, Skor2, Katnal2, ENSMUSG00000073532, Ark2c, ENSMUSG00000087838, Gm50195,
Hsbp1l1, ENSMUSG00000097593, Kcng2, D330025C20Rik, Sall3, ENSMUSG00000097181, Gm30288, Galr1, ENSMUSG00000117888, Gm50413, ENSMUSG00000118200, ENSMUSG00000118225, Timm21, Fbxo15, Cbln2, Rttn, Mir6359, Mir6984, Tcirg1, Aldh3b3, Acy3, Doc2g, Carns1, ENSMUSG00000093346, 2010003K11Rik,
Lrfn4, Rbm4, Npas4, Gm5242, Gal3st3, ENSMUSG00000118263, Catsper1, Tsga10ip, Gm31166, Kcnk7, ENSMUSG00000098462, ENSMUSG00000098543, Frmd8, ENSMUSG00000052188, Mir6990, Catsperz, Kcnk4, ENSMUSG00000088680, ENSMUSG00000095690, Plaat5, Chrm1, Tmem223, Zbtb3, Gng3, Lrrn4cl,
Ahnak, Gm6252, Rab3il1, Fads1, Myrf, Vwce, Pepf, 2210404E10Rik, Ms4a10, Ms4a18, Ms4a6c, Gm8369, Ms4a4d, Ms4a2, Or10q3, ENSMUSG00000086213, Or9q2, ENSMUSG00000109530, Mir496b, Foxb2, Trpm6, Gda, C330002G04Rik, Mir1192, Mamdc2,
ENSMUSG00000096796, Pgm5, Kank1, Dmrt1, Dmrt2, 2610016A17Rik, Pum3, D930032P07Rik, Gm9895, Rln1, Il33, Dkk1, Papss2, Gm29863, Lipo3, Acta2, Ch25h, Gm26902, Ifit2, Ifit1, Ifit1bl2, Ankrd1, ENSMUSG00000087783, ENSMUSG00000087579, Gm50112,
Cyp26c1, Cyp26a1, Gm50141, ENSMUSG00000044065, Sfrp5, ENSMUSG00000117728, Hpse2, Cnnm1, Gm47936, Gm47938, ENSMUSG00000092250, Nkx2-3, ENSMUSG00000118236, Gm24400, 4933403J19Rik, Scd3, Gm50334, Scd4, Gm50337, ENSMUSG00000117796, Gm26644, ENSMUSG00000117823, Pax2, Gm20395, Mir6405,
1700039E22Rik, Tlx1, Tlx1os, Elovl3, Gbf1, Psd, Cuedc2, Actr1a, H1f11-ps, Gm55328, Gm26629, 1700054A03Rik, 4833407H14Rik, Mir6715, Gm22271, Plekhs1, Gm32441, Tdrd1, ENSMUSG00000117871, Spmip5, Vax1, ENSMUSG00000053117, Gm13191, Bend7, Ccdc3,
ENSMUSG00000085716, ENSMUSG00000025783, ENSMUSG00000075534, Itih5, Gm13261, Prkcq, Gm13293, Gm13291, ENSMUSG00000103321, ENSMUSG00000102329, Gm37881, Itga8, E030013I19Rik, Mindy3, Pter, Gm37811, Cubn, ENSMUSG00000070271, Gm13324, Gm13330, Armc3, Gm13344, Ptf1a, ENSMUSG00000056329, Myo3a,
Gad2, ENSMUSG00000083453, Gm13357, Gm13422, Nxph2, Hnmt, Gm13415, Entpd8, Gm38287, Rnf224, Lrrc26, Grin1os, Mir3087, Lcn12, Phpt1, Fcnaos, Lcn5, Sohlh1, ENSMUSG00000087595, ENSMUSG00000085545, Lhx3, Gm27196, Gm13568, Snhg7os, Rexo4,
Sardhos, Mir7578, Ppp1r26, Mir3088, Mir219a-2, Mir219b, 1700001O22Rik, Prrx2, Ptges, Tor1a, Gm22516, Mir6998, Prdm12, ENSMUSG00000085224, Lamc3, Gm13442, Dnm1, Lcn2, Dpm2, Eng, Ttc16, Ptrh1, ENSMUSG00000085087, Gm13537, ENSMUSG00000052951,
ENSMUSG00000089596, Rabepk, Cutal, Gm13448, ENSMUSG00000084768, Gltd3, 9030204H09Rik, ENSMUSG00000106994, Pdcl, Gpr21, Crb2, Gm44443, Nr5a1, ENSMUSG00000087164, Lrp1b, ENSMUSG00000098367, ENSMUSG00000085357, Gm13484, Rnd3, ENSMUSG00000089609, Gm13522, Rprm, Kcnj3, Gm13531, Cytip,
ENSMUSG00000086129, Gm13572, Cd302, Gm13571, Tbr1, Kcnh7, Gm13593, Scn1a, Gm13629, Scn9a, B3galt1, Klhl41, Fastkd1, Mettl5, ENSMUSG00000085735, Gm13632, Cybrd1, Dlx1, Dlx1as, Rapgef4, Scrn3, Cirsr, Evx2, Gm28309, Hoxd10,
Hoxd9, Gm28793, ENSMUSG00000104570, Hoxd8, ENSMUSG00000052371, Hoxd3, Haglr, ENSMUSG00000085015, Hoxd1, ENSMUSG00000089015, Ttn, Sestd1, Zfp385b, Cerkl, Neurod1, Frzb, Dusp19, Gm22652, Zfp804a, Gm13686, Ypel4, Serping1, Slc43a3, Cnot12, Aplnr,
Or5m3b, Gm20734, Or5d38, Agbl2, C1qtnf4, ENSMUSG00000118479, Nr1h3, Cstpp1, Lrp4, F2, ENSMUSG00000075036, ENSMUSG00000083951, ENSMUSG00000085261, Chst1, Gm13807, Gm10804, Alx4, Accs, Mir129-2, Mir129b, ENSMUSG00000083204, Gm10801, Prr5l, Gm13905, Pamr1,
Cd44, ENSMUSG00000082379, Gm13885, Depdc7, ENSMUSG00000098946, ENSMUSG00000099166, ENSMUSG00000099243, ENSMUSG00000098459, Wt1, Wt1os, Them7, 4930527A07Rik, Paupar, Gm14014, BB218582, Arl14ep, Kcna4, Gm20638, Gm45346, Platr8, Nop10, Gm22676, ENSMUSG00000085448, Grem1, Gjd2,
Gjd2os, Actc1, Meis2, Thbs1, Fsip1, Ivd, ENSMUSG00000084802, Ppp1r14d, Spint1, Gm14207, ENSMUSG00000082369, Sptbn5, ENSMUSG00000065083, Ckmt1, Patl2, Sqor, Ctxn2, ENSMUSG00000053615, Eid1, Adra2b, Gpat2, Mal, Mall, Bub1, Gm23101,
ENSMUSG00000081888, ENSMUSG00000086637, Gm28196, Idh3b, Cpxm1, Oxt, ENSMUSG00000084694, Adam33, Gm14052, Prokr2, Gm22245, Lrrn4, Fermt1, ENSMUSG00000086650, ENSMUSG00000085709, Gm14210, Lamp5, Gm36967, ENSMUSG00000085504, Btbd3, ENSMUSG00000074763, Gm11673, Snord17, Ovol2, ENSMUSG00000084837

Transcription factor: Tcf3 (transcription factor 3)
